Organism: Rattus norvegicus
Source: Gene Ontology annotations
Aspect: molecular function
Evidence codes: IEA electronic annotation; ISO sequence orthology

Genes annotated directly (1):
- Srr: enables, IEA; ISO

GO term: threonine racemase activity
Catalysis of the reaction: L-threonine = D-threonine.
Identifier: GO:0018114
Parent terms: is a amino-acid racemase activity
